Myotis capaccinii: curated Gene Ontology annotations
Source: UniProt-GOA
Evidence codes: ISS sequence or structural similarity

mitochondrial inner membrane (cellular component, GO:0005743)
- MT-CYB (Cytochrome b): located in, ISS
